Transcription factor: FOXA1 (forkhead box A1)
Organism: Homo sapiens
Source: TFLink, small- and large-scale evidence (part 2 of 5)

Targets, continued:
CWC22, CWC25, CWC27, CWF19L1, CWF19L2, CWH43, CX3CL1, CX3CR1, CXADR, CXCL1, CXCL10, CXCL11, CXCL12, CXCL13, CXCL14, CXCL16, CXCL17, CXCL2, CXCL3, CXCL5, CXCL6, CXCL8, CXCL9, CXCR1, CXCR2,
CXCR4, CXCR5, CXCR6, CXorf38, CXorf49, CXorf51A, CXorf58, CXXC1, CXXC4, CXXC5, CYB561, CYB561A3, CYB561D1, CYB561D2, CYB5A, CYB5B, CYB5D1, CYB5D2, CYB5R1, CYB5R2, CYB5R3, CYB5R4, CYB5R5, CYBA, CYBB,
CYBC1, CYBRD1, CYC1, CYCS, CYFIP1, CYFIP2, CYGB, CYLC2, CYLD, CYP11A1, CYP17A1, CYP19A1, CYP1A1, CYP1A2, CYP1B1, CYP20A1, CYP24A1, CYP26A1, CYP26B1, CYP26C1, CYP27A1, CYP27C1, CYP2A13, CYP2A6, CYP2A7,
CYP2B6, CYP2C18, CYP2C19, CYP2C8, CYP2C9, CYP2D6, CYP2E1, CYP2F1, CYP2J2, CYP2R1, CYP2S1, CYP2U1, CYP2W1, CYP39A1, CYP3A4, CYP3A43, CYP3A5, CYP3A7, CYP46A1, CYP4A11, CYP4A22, CYP4B1, CYP4F11, CYP4F12, CYP4F2,
CYP4F22, CYP4F3, CYP4F8, CYP4V2, CYP4X1, CYP4Z1, CYP51A1, CYP7A1, CYP7B1, CYP8B1, CYREN, CYRIA, CYRIB, CYSLTR1, CYSLTR2, CYSRT1, CYSTM1, CYTH1, CYTH2, CYTH3, CYTH4, CYTIP, CYTL1, CYYR1, CZIB,
D2HGDH, DAAM1, DAAM2, DAB1, DAB2, DAB2IP, DACH1, DACH2, DACT1, DACT2, DACT3, DAD1, DAG1, DAGLA, DAGLB, DALRD3, DAND5, DAO, DAOA, DAP, DAP3, DAPK1, DAPK2, DAPK3, DAPL1,
DAPP1, DARS1, DARS2, DAW1, DAXX, DAZAP1, DAZAP2, DAZL, DBF4, DBF4B, DBI, DBN1, DBNDD1, DBNDD2, DBNL, DBP, DBR1, DBT, DBX2, DCAF1, DCAF10, DCAF11, DCAF12, DCAF12L2, DCAF13,
DCAF15, DCAF16, DCAF17, DCAF4, DCAF4L2, DCAF5, DCAF6, DCAF7, DCAF8, DCAKD, DCANP1, DCBLD1, DCBLD2, DCC, DCD, DCDC2, DCDC2B, DCDC2C, DCHS1, DCHS2, DCK, DCLK1, DCLK2, DCLK3, DCLRE1A,
DCLRE1B, DCLRE1C, DCN, DCP1A, DCP1B, DCP2, DCPH1, DCPS, DCST1, DCST2, DCSTAMP, DCT, DCTD, DCTN1, DCTN2, DCTN3, DCTN4, DCTN5, DCTN6, DCTPP1, DCUN1D1, DCUN1D2, DCUN1D3, DCUN1D4, DCUN1D5,
DCXR, DDA1, DDAH1, DDAH2, DDB1, DDB2, DDC, DDHD1, DDHD2, DDI2, DDIAS, DDIT3, DDIT4, DDIT4L, DDN, DDO, DDOST, DDR1, DDR2, DDRGK1, DDT, DDX1, DDX10, DDX11, DDX17,
DDX18, DDX19A, DDX19B, DDX20, DDX21, DDX23, DDX24, DDX25, DDX27, DDX28, DDX31, DDX39A, DDX39B, DDX3X, DDX3Y, DDX4, DDX41, DDX42, DDX43, DDX46, DDX47, DDX49, DDX5, DDX50, DDX51,
DDX52, DDX53, DDX54, DDX55, DDX56, DDX59, DDX6, DDX60, DDX60L, DEAF1, DECR1, DECR2, DEDD, DEDD2, DEF6, DEF8, DEFA6, DEFB1, DEFB104A, DEFB108B, DEFB112, DEFB113, DEFB114, DEFB118, DEFB121,
DEFB125, DEFB126, DEFB127, DEFB129, DEFB131B, DEFB132, DEFB133, DEFB134, DEGS1, DEGS2, DEK, DELE1, DELEC1, DEMA1, DENND10, DENND11, DENND1A, DENND1B, DENND1C, DENND2A, DENND2B, DENND2C, DENND2D, DENND3, DENND4A,
DENND4B, DENND4C, DENND5A, DENND5B, DENND6A, DENND6B, DENR, DEPDC1, DEPDC1B, DEPDC4, DEPDC5, DEPDC7, DEPP1, DEPTOR, DERA, DERL1, DERL2, DERL3, DERPC, DESI1, DESI2, DET1, DEUP1, DEXI, DFFA,
DFFB, DGAT1, DGAT2, DGCR2, DGCR6L, DGCR8, DGKA, DGKB, DGKD, DGKE, DGKG, DGKH, DGKI, DGKK, DGKQ, DGKZ, DGLUCY, DGUOK, DHCR24, DHCR7, DHDDS, DHDH, DHFR, DHFR2, DHODH,
DHPS, DHRS1, DHRS11, DHRS12, DHRS13, DHRS2, DHRS3, DHRS4, DHRS4L2, DHRS7, DHRS7B, DHRS7C, DHRS9, DHRSX, DHTKD1, DHX15, DHX16, DHX29, DHX30, DHX32, DHX33, DHX34, DHX35, DHX36, DHX37,
DHX38, DHX40, DHX57, DHX58, DHX8, DHX9, DIABLO, DIAPH1, DIAPH2, DIAPH3, DICER1, DIDO1, DIMT1, DIO1, DIO2, DIO3, DIP2A, DIP2B, DIP2C, DIP2C-AS1, DIPK1A, DIPK1B, DIPK1C, DIPK2A, DIPK2B,
DIRAS2, DIRAS3, DIRC1, DIS3, DIS3L, DIS3L2, DISC1, DISP1, DISP2, DISP3, DIXDC1, DKC1, DKFZp434P228, DKK1, DKK2, DKK3, DKK4, DKKL1, DLAT, DLC1, DLD, DLEC1, DLEU1, DLEU7, DLG1,
DLG2, DLG3, DLG4, DLG5, DLGAP1, DLGAP2, DLGAP4, DLGAP5, DLK1, DLK2, DLL1, DLL3, DLL4, DLST, DLX1, DLX2, DLX3, DLX4, DLX5, DLX6, DMAC1, DMAC2, DMAC2L, DMAP1, DMBT1,
DMBX1, DMC1, DMD, DMGDH, DMKN, DMP1, DMPK, DMRT1, DMRT2, DMRT3, DMRTA1, DMRTA2, DMRTB1, DMRTC2, DMTF1, DMTN, DMWD, DMXL1, DMXL2, DNA2, DNAAF1, DNAAF10, DNAAF11, DNAAF19, DNAAF2,
DNAAF3, DNAAF4, DNAAF5, DNAAF6, DNAAF8, DNAAF9, DNAH1, DNAH10, DNAH10OS, DNAH11, DNAH12, DNAH14, DNAH17, DNAH2, DNAH3, DNAH5, DNAH6, DNAH7, DNAH8, DNAH9, DNAI1, DNAI3, DNAI4, DNAI7, DNAJA1,
DNAJA2, DNAJA3, DNAJA4, DNAJB1, DNAJB11, DNAJB12, DNAJB13, DNAJB14, DNAJB2, DNAJB4, DNAJB5, DNAJB6, DNAJB7, DNAJB8, DNAJB9, DNAJC1, DNAJC10, DNAJC11, DNAJC12, DNAJC13, DNAJC14, DNAJC15, DNAJC16, DNAJC17, DNAJC18,
DNAJC19, DNAJC2, DNAJC21, DNAJC22, DNAJC24, DNAJC25, DNAJC25-GNG10, DNAJC27, DNAJC28, DNAJC3, DNAJC30, DNAJC4, DNAJC5, DNAJC5B, DNAJC5G, DNAJC6, DNAJC7, DNAJC8, DNAJC9, DNAL1, DNAL4, DNALI1, DNASE1, DNASE1L1, DNASE1L2,
DNASE1L3, DNASE2, DNASE2B, DNER, DNHD1, DNLZ, DNM1, DNM1L, DNM2, DNM3, DNMBP, DNMT1, DNMT3A, DNMT3B, DNPEP, DNPH1, DNTT, DNTTIP1, DNTTIP2, DOC2A, DOC2B, DOCK1, DOCK10, DOCK11, DOCK2,
DOCK3, DOCK4, DOCK5, DOCK6, DOCK7, DOCK8, DOCK8-AS1, DOCK9, DOHH, DOK1, DOK2, DOK4, DOK5, DOK6, DOK7, DOLK, DOLPP1, DONSON, DOP1A, DOP1B, DORIP1, DOT1L, DPAGT1, DPCD, DPEP1,
DPEP2, DPF1, DPF2, DPF3, DPH1, DPH2, DPH3, DPH5, DPH6, DPH7, DPM1, DPM2, DPM3, DPP10, DPP3, DPP4, DPP6, DPP7, DPP8, DPP9, DPPA4, DPRX, DPT, DPY19L1, DPY19L2,
DPY19L3, DPY19L4, DPY30, DPYD, DPYS, DPYSL2, DPYSL3, DPYSL4, DPYSL5, DQX1, DR1, DRAM1, DRAM2, DRAP1, DRAXIN, DRC1, DRC10, DRC11, DRC12, DRC2, DRC3, DRC4, DRC5, DRC7, DRC8,
DRC9, DRD1, DRD2, DRD3, DRG1, DRG2, DRGX, DRICH1, DROSHA, DRP2, DSC1, DSC2, DSC3, DSCAM, DSCAML1, DSCC1, DSCR4, DSCR8, DSE, DSEL, DSG1, DSG2, DSG3, DSG4, DSN1,
DSP, DSPP, DST, DSTN, DSTYK, DTD1, DTD2, DTHD1, DTL, DTNA, DTNB, DTNBP1, DTWD1, DTWD2, DTX1, DTX3, DTX3L, DTX4, DTYMK, DUOX1, DUOX2, DUOXA1, DUOXA2, DUS1L, DUS2,
DUS3L, DUS4L, DUSP1, DUSP10, DUSP11, DUSP12, DUSP13B, DUSP14, DUSP15, DUSP16, DUSP18, DUSP19, DUSP2, DUSP21, DUSP22, DUSP23, DUSP26, DUSP28, DUSP29, DUSP3, DUSP4, DUSP5, DUSP6, DUSP7, DUSP8,
DUSP9, DUT, DUXA, DVL1, DVL2, DVL3, DXO, DYDC1, DYDC2, DYM, DYNAP, DYNC1H1, DYNC1I1, DYNC1I2, DYNC1LI1, DYNC1LI2, DYNC2H1, DYNC2I1, DYNC2I2, DYNC2LI1, DYNLL1, DYNLL2, DYNLRB1, DYNLRB2, DYNLT1,
DYNLT2, DYNLT2B, DYNLT3, DYNLT4, DYRK1A, DYRK1B, DYRK2, DYRK3, DYRK4, DYSF, DZANK1, DZIP1, DZIP1L, DZIP3, E2F1, E2F2, E2F3, E2F4, E2F5, E2F6, E2F7, E2F8, E4F1, EAF1, EAF2,
EAPP, EARS2, EBAG9, EBF1, EBF2, EBF3, EBF4, EBLN2, EBNA1BP2, EBP, EBPL, ECD, ECE1, ECE2, ECH1, ECHDC1, ECHDC2, ECHDC3, ECHS1, ECI1, ECI2, ECM1, ECM2, ECPAS, ECRG4,
ECSCR, ECSIT, ECT2, ECT2L, EDA, EDA2R, EDAR, EDARADD, EDC3, EDC4, EDDM13, EDDM3A, EDDM3B, EDEM1, EDEM2, EDEM3, EDF1, EDIL3, EDN1, EDN2, EDN3, EDNRA, EDNRB, EDRF1, EEA1,
EED, EEF1A1, EEF1A2, EEF1AKMT1, EEF1AKMT2, EEF1AKMT3, EEF1AKMT4, EEF1AKMT4-ECE2, EEF1B2, EEF1D, EEF1E1, EEF1E1-BLOC1S5, EEF1G, EEF2, EEF2K, EEF2KMT, EEFSEC, EEIG1, EEIG2, EEPD1, EFCAB10, EFCAB11, EFCAB12, EFCAB13, EFCAB14,
EFCAB3, EFCAB5, EFCAB6, EFCAB7, EFCAB9, EFCC1, EFEMP1, EFEMP2, EFHB, EFHC1, EFHC2, EFHD1, EFHD2, EFL1, EFNA1, EFNA2, EFNA3, EFNA4, EFNA5, EFNB1, EFNB2, EFNB3, EFR3A, EFR3B, EFS,
EFTUD2, EGF, EGFL6, EGFL8, EGFLAM, EGFR, EGLN1, EGLN2, EGLN3, EGR1, EGR2, EGR3, EGR4, EHBP1, EHBP1L1, EHD1, EHD2, EHD3, EHD4, EHF, EHHADH, EHMT1, EHMT2, EI24, EID1,
EID2, EID2B, EID3, EIF1, EIF1AD, EIF1AX, EIF1AY, EIF1B, EIF2A, EIF2AK1, EIF2AK2, EIF2AK3, EIF2AK4, EIF2B1, EIF2B2, EIF2B3, EIF2B4, EIF2B5, EIF2D, EIF2S1, EIF2S2, EIF2S3, EIF2S3B, EIF3A, EIF3B,
EIF3C, EIF3CL, EIF3D, EIF3E, EIF3F, EIF3G, EIF3H, EIF3I, EIF3J, EIF3K, EIF3L, EIF3M, EIF4A1, EIF4A2, EIF4A3, EIF4B, EIF4E, EIF4E1B, EIF4E2, EIF4E3, EIF4EBP1, EIF4EBP2, EIF4EBP3, EIF4ENIF1, EIF4G1,
EIF4G2, EIF4G3, EIF4H, EIF5, EIF5A, EIF5A2, EIF5B, EIF6, EIPR1, ELAC1, ELAC2, ELANE, ELAPOR1, ELAPOR2, ELAVL1, ELAVL2, ELAVL3, ELAVL4, ELF1, ELF2, ELF3, ELF4, ELF5, ELFN1, ELFN2,
ELK1, ELK3, ELK4, ELL, ELL2, ELL3, ELMO1, ELMO2, ELMO3, ELMOD1, ELMOD2, ELMOD3, ELN, ELOA, ELOA2, ELOA3DP, ELOB, ELOC, ELOF1, ELOVL1, ELOVL2, ELOVL3, ELOVL4, ELOVL5, ELOVL6,
ELOVL7, ELP1, ELP2, ELP3, ELP4, ELP5, ELP6, ELSPBP1, EMB, EMC1, EMC10, EMC2, EMC3, EMC4, EMC6, EMC7, EMC8, EMC9, EMCN, EMD, EME1, EME2, EMG1, EMID1, EMILIN2,
EML1, EML2, EML3, EML4, EML5, EML6, EMP1, EMP2, EMP3, EMSY, EMX1, EMX2, EN1, EN2, ENAH, ENAM, ENC1, ENDOD1, ENDOG, ENDOU, ENDOV, ENG, ENGASE, ENHO, ENKD1,
ENKUR, ENO1, ENO2, ENO3, ENO4, ENOPH1, ENOSF1, ENOX1, ENOX2, ENPEP, ENPP1, ENPP2, ENPP3, ENPP4, ENPP5, ENPP6, ENPP7, ENSA, ENTHD1, ENTPD1, ENTPD2, ENTPD3, ENTPD4, ENTPD5, ENTPD6,
ENTPD7, ENTPD8, ENTR1, ENTREP1, ENTREP2, ENTREP3, ENY2, EOGT, EOLA1, EOLA2, EOMES, EP300, EP400, EP400P1, EPAS1, EPB41, EPB41L1, EPB41L2, EPB41L3, EPB41L4A, EPB41L4B, EPB41L5, EPB42, EPC1, EPC2,
EPCAM, EPDR1, EPG5, EPGN, EPHA1, EPHA10, EPHA2, EPHA3, EPHA4, EPHA5, EPHA6, EPHA7, EPHA8, EPHB1, EPHB3, EPHB4, EPHB6, EPHX1, EPHX2, EPHX4, EPM2A, EPM2AIP1, EPN1, EPN2, EPN3,
EPO, EPOP, EPOR, EPPIN, EPPK1, EPRS1, EPS15, EPS15L1, EPS8, EPS8L1, EPS8L2, EPS8L3, EPSTI1, EPYC, EQTN, ERAL1, ERAP1, ERAP2, ERBB2, ERBB3, ERBB4, ERBIN, ERC1, ERC2, ERCC1,
ERCC2, ERCC3, ERCC4, ERCC5, ERCC6, ERCC6L, ERCC6L2, ERCC8, EREG, ERF, ERFE, ERFL, ERG, ERG28, ERGIC1, ERGIC2, ERGIC3, ERH, ERI1, ERI2, ERI3, ERICH1, ERICH2, ERICH3, ERICH5,
ERICH6, ERLEC1, ERLIN1, ERLIN2, ERLN, ERMAP, ERMARD, ERMN, ERMP1, ERN1, ERN2, ERO1A, ERO1B, ERP27, ERP29, ERP44, ERRFI1, ERV3-1, ERVFRD-1, ERVK3-1, ERVMER34-1, ERVV-2, ERVW-1, ESAM, ESCO1,
ESCO2, ESD, ESF1, ESM1, ESPL1, ESPN, ESPNL, ESR1, ESR2, ESRP1, ESRP2, ESRRA, ESRRB, ESRRG, ESS2, ESX1, ESYT1, ESYT2, ESYT3, ETAA1, ETF1, ETFA, ETFB, ETFBKMT, ETFDH,
ETFRF1, ETHE1, ETNK1, ETNK2, ETNPPL, ETS1, ETS2, ETV1, ETV2, ETV3, ETV3L, ETV4, ETV5, ETV6, ETV7, EVA1A, EVA1B, EVA1C, EVC, EVC2, EVI2A, EVI2B, EVI5, EVI5L, EVL,
EVPL, EVPLL, EVX1, EVX2, EWSR1, EXD1, EXD2, EXD3, EXO1, EXO5, EXOC1, EXOC1L, EXOC2, EXOC3, EXOC3L1, EXOC3L2, EXOC3L4, EXOC4, EXOC5, EXOC6, EXOC6B, EXOC7, EXOC8, EXOG, EXOSC1,
EXOSC10, EXOSC2, EXOSC3, EXOSC4, EXOSC5, EXOSC6, EXOSC7, EXOSC8, EXOSC9, EXPH5, EXT1, EXT2, EXTL1, EXTL2, EXTL3, EYA1, EYA2, EYA3, EYA4, EYS, EZH1, EZH2, EZR, F10, F11,
F11R, F12, F13A1, F13B, F2, F2R, F2RL1, F2RL3, F3, F5, F7, F8, F9, FA2H, FAABTP, FAAH, FAAH2, FAAP100, FAAP20, FAAP24, FABP1, FABP12, FABP3, FABP5, FABP6,
FABP7, FABP9, FADD, FADS1, FADS2, FADS3, FAF1, FAF2, FAH, FAHD1, FAHD2A, FAHD2B, FAIM, FAIM2, FAM107A, FAM107B, FAM110A, FAM110B, FAM110C, FAM111A, FAM111B, FAM114A1, FAM114A2, FAM117A, FAM117B,
FAM120A, FAM120A2P, FAM120AOS, FAM120B, FAM120C, FAM124A, FAM124B, FAM131A, FAM131B, FAM131C, FAM133A, FAM133B, FAM135A, FAM135B, FAM13A, FAM13B, FAM13C, FAM149A, FAM149B1, FAM151A, FAM151B, FAM153A, FAM153B, FAM156A, FAM161A,
FAM161B, FAM162A, FAM163A, FAM163B, FAM167A, FAM168A, FAM168B, FAM169A, FAM169BP, FAM170A, FAM170B, FAM171A1, FAM171A2, FAM171B, FAM174A, FAM174B, FAM174C, FAM177A1, FAM177B, FAM178B, FAM180A, FAM181A, FAM181B, FAM182B, FAM184A,
FAM184B, FAM185A, FAM186A, FAM186B, FAM187A, FAM187B, FAM193A, FAM193B, FAM194C, FAM199X, FAM204A, FAM209A, FAM209B, FAM20A, FAM20B, FAM20C, FAM216A, FAM216B, FAM217A, FAM217B, FAM218A, FAM219A, FAM219B, FAM220A, FAM221A,
FAM221B, FAM222A, FAM222B, FAM227A, FAM227B, FAM228A, FAM228B, FAM229A, FAM229B, FAM234A, FAM234B, FAM237A, FAM240A, FAM240B, FAM241A, FAM241B, FAM24B, FAM25A, FAM25C, FAM25G, FAM32A, FAM3A, FAM3B, FAM3C, FAM3D,
FAM43A, FAM43B, FAM47A, FAM47B, FAM47C, FAM47E, FAM50A, FAM50B, FAM53A, FAM53B, FAM53C, FAM76A, FAM76B, FAM78A, FAM78B, FAM81A, FAM81B, FAM86B1, FAM86B2, FAM86C1P, FAM89A, FAM89B, FAM8A1, FAM91A1, FAM95C,
FAM9A, FAM9B, FAM9C, FAN1, FANCA, FANCB, FANCC, FANCD2, FANCD2OS, FANCE, FANCF, FANCG, FANCI, FANCL, FANCM, FANK1, FAP, FAR1, FAR2, FARP1, FARP2, FARS2, FARSA, FARSB, FAS,
FASLG, FASN, FASTK, FASTKD1, FASTKD2, FASTKD3, FASTKD4, FASTKD5, FAT1, FAT2, FAT3, FAT4, FATE1, FAU, FAXC, FAXDC2, FBF1, FBH1, FBL, FBLIM1, FBLL1, FBLN1, FBLN2, FBLN5, FBLN7,
FBN1, FBN2, FBN3, FBP1, FBP2, FBRS, FBRSL1, FBXL12, FBXL13, FBXL14, FBXL15, FBXL16, FBXL17, FBXL18, FBXL19, FBXL2, FBXL20, FBXL3, FBXL4, FBXL5, FBXL6, FBXL7, FBXL8, FBXL9P, FBXO10,
FBXO11, FBXO15, FBXO16, FBXO17, FBXO2, FBXO21, FBXO22, FBXO24, FBXO25, FBXO27, FBXO28, FBXO3, FBXO30, FBXO31, FBXO32, FBXO33, FBXO34, FBXO36, FBXO38, FBXO4, FBXO41, FBXO42, FBXO43, FBXO44, FBXO45,
FBXO46, FBXO47, FBXO48, FBXO5, FBXO6, FBXO7, FBXO8, FBXO9, FBXW10B, FBXW11, FBXW12, FBXW2, FBXW4, FBXW5, FBXW7, FBXW8, FBXW9, FCAMR, FCAR, FCER2, FCF1, FCGR2A, FCGR2B, FCGR3A, FCGRT,
FCHO1, FCHO2, FCHSD1, FCHSD2, FCMR, FCN1, FCN3, FCRL1, FCRL2, FCRL3, FCRL4, FCRL5, FCRL6, FCRLA, FCRLB, FCSK, FDCSP, FDFT1, FDPS, FDX1, FDX2, FDXACB1, FDXR, FECH, FEM1A,
FEM1B, FEM1C, FEN1, FER, FER1L5, FER1L6, FERD3L, FERMT1, FERMT2, FERMT3, FERRY3, FES, FETUB, FEV, FEZ1, FEZ2, FEZF1, FEZF2, FFAR2, FFAR3, FFAR4, FGA, FGB, FGD1, FGD2,
FGD3, FGD4, FGD5, FGD6, FGF1, FGF10, FGF11, FGF12, FGF13, FGF14, FGF16, FGF18, FGF19, FGF20, FGF22, FGF23, FGF4, FGF5, FGF7, FGF8, FGF9, FGFBP1, FGFBP2, FGFBP3, FGFR1,
FGFR1OP2, FGFR2, FGFR3, FGFR4, FGFRL1, FGG, FGGY, FGL1, FGL2, FGR, FH, FHAD1, FHDC1, FHIP1A, FHIP1B, FHIP2A, FHIP2B, FHIT, FHL1, FHL2, FHL3, FHOD1, FHOD3, FIBCD1, FIBIN,
FIBP, FICD, FIG4, FIGLA, FIGN, FIGNL1, FILIP1, FILIP1L, FIMP1, FIP1L1, FIRRM, FIS1, FITM1, FITM2, FIZ1, FJX1, FKBP10, FKBP14, FKBP15, FKBP1A, FKBP1B, FKBP1C, FKBP2, FKBP3, FKBP4,
FKBP5, FKBP6, FKBP7, FKBP8, FKBP9, FKBPL, FKRP, FKSG59, FKSG63, FKTN, FLACC1, FLAD1, FLCN, FLG, FLG2, FLI1, FLII, FLJ20019, FLNA, FLNB, FLNC, FLOT1, FLOT2, FLRT2, FLRT3,
FLT1, FLT3, FLT3LG, FLT4, FLVCR1, FLVCR2, FLYWCH1, FLYWCH2, FMC1, FMN1, FMN2, FMNL1, FMNL2, FMNL3, FMO1, FMO2, FMO3, FMO4, FMO5, FMOD, FMR1, FMR1NB, FN1, FN3K, FN3KRP,
FNBP1, FNBP1L, FNBP4, FNDC1, FNDC11, FNDC3A, FNDC3B, FNDC4, FNDC8, FNIP1, FNIP2, FNTA, FNTB, FOCAD, FOLH1, FOLR1, FOLR3, FOS, FOSB, FOSL1, FOSL2, FOXA1, FOXA2, FOXA3, FOXB1,
FOXB2, FOXC1, FOXD1, FOXD2, FOXD3, FOXE1, FOXF1, FOXF2, FOXG1, FOXH1, FOXI1, FOXI2, FOXI3, FOXJ1, FOXJ2, FOXJ3, FOXK1, FOXK2, FOXL1, FOXL2, FOXL2NB, FOXM1, FOXN1, FOXN2, FOXN3,
FOXN4, FOXO1, FOXO3, FOXO4, FOXO6, FOXP1, FOXP2, FOXP4, FOXQ1, FOXR1, FOXR2, FOXRED1, FOXRED2, FOXS1, FPGS, FPGT, FPR1, FPR2, FPR3, FRA10AC1, FRAS1, FRAT1, FRAT2, FREM1, FREM2,
FREM3, FREY1, FRG1, FRK, FRMD1, FRMD3, FRMD4A, FRMD4B, FRMD5, FRMD6, FRMD7, FRMD8, FRMPD1, FRMPD2, FRMPD3, FRMPD4, FRRS1, FRRS1L, FRS2, FRS3, FRY, FRYL, FRZB, FSAF1, FSBP,
FSCB, FSCN1, FSD1, FSD1L, FSHB, FSHR, FSIP1, FSIP2, FST, FSTL1, FSTL3, FSTL4, FSTL5, FTCD, FTCDNL1, FTH1, FTL, FTMT, FTO, FTSJ1, FTSJ3, FUBP1, FUBP3, FUCA1, FUCA2,
FUNDC1, FUNDC2, FUOM, FURIN, FUS, FUT2, FUT3, FUT4, FUT5, FUT6, FUT7, FUT8, FUT9, FUZ, FXN, FXR1, FXR2, FXYD1, FXYD2, FXYD3, FXYD4, FXYD5, FXYD6, FXYD7, FYB1,
FYB2, FYCO1, FYN, FYRD1, FYTTD1, FZD1, FZD10, FZD2, FZD3, FZD4, FZD5, FZD6, FZD7, FZD8, FZD9, FZR1, G0S2, G2E3, G3BP1, G3BP2, G6PC1, G6PC2, G6PC3, G6PD, GAA,
GAB1, GAB2, GAB3, GAB4, GABARAP, GABARAPL1, GABARAPL2, GABBR1, GABBR2, GABPA, GABPB1, GABPB2, GABRA1, GABRA2, GABRA3, GABRA4, GABRA5, GABRA6, GABRB1, GABRB2, GABRB3, GABRE, GABRG1, GABRG2, GABRG3,
GABRP, GABRQ, GABRR1, GABRR2, GABRR3, GAD1, GAD2, GADD45A, GADD45B, GADD45G, GADD45GIP1, GADL1, GAFA3, GAK, GAL, GAL3ST1, GAL3ST2, GAL3ST4, GALC, GALE, GALK1, GALK2, GALM, GALNS, GALNT1,
GALNT10, GALNT11, GALNT12, GALNT13, GALNT14, GALNT15, GALNT16, GALNT17, GALNT18, GALNT2, GALNT3, GALNT4, GALNT5, GALNT6, GALNT7, GALNT8, GALNT9, GALNTL5, GALNTL6, GALP, GALR1, GALR3, GALT, GAMT, GAN,
GANAB, GANC, GAP43, GAPDH, GAPDHS, GAPT, GAPVD1, GAR1, GAREM1, GARIN1B, GARIN2, GARIN3, GARIN4, GARIN5A, GARIN6, GARNL3, GARRE1, GARS1, GART, GAS1, GAS2, GAS2L1, GAS2L2, GAS2L3, GAS6,
GAS7, GASK1A, GASK1B, GAST, GATA2, GATA3, GATA4, GATA5, GATA6, GATAD1, GATAD2A, GATAD2B, GATB, GATC, GATD1, GATD3B, GATM, GBA1, GBA2, GBE1, GBF1, GBGT1, GBP1, GBP2, GBP3,
GBP4, GBP5, GBP6, GBP7, GBX2, GC, GCA, GCAT, GCC1, GCC2, GCDH, GCFC2, GCG, GCGR, GCH1, GCHFR, GCK, GCKR, GCLC, GCLM, GCM1, GCM2, GCN1, GCNA, GCNT1,
GCNT2, GCNT3, GCNT4, GCNT7, GCSAM, GCSAML, GCSH, GDA, GDAP1, GDAP2, GDE1, GDF10, GDF11, GDF15, GDF3, GDF5, GDF5-AS1, GDF6, GDF7, GDF9, GDI1, GDI2, GDNF, GDPD1, GDPD3,
GDPD4, GDPD5, GDPGP1, GEM, GEMIN2, GEMIN4, GEMIN5, GEMIN6, GEMIN7, GEMIN8, GEN1, GET1, GET3, GET4, GFAP, GFER, GFI1, GFI1B, GFM1, GFM2, GFOD1, GFOD2, GFPT1, GFPT2, GFRA1,
GFRA2, GFRA3, GFRA4, GFRAL, GFUS, GFY, GGA1, GGA2, GGA3, GGACT, GGCT, GGCX, GGH, GGN, GGNBP2, GGPS1, GGT1, GGT2P, GGT5, GGT6, GGT7, GGTLC1, GGTLC2, GH1, GH2,
GHDC, GHITM, GHR, GHRH, GHRHR, GHRL, GHSR, GID4, GID8, GIGYF1, GIGYF2, GIMAP1, GIMAP1-GIMAP5, GIMAP2, GIMAP5, GIMAP6, GIMAP8, GIMD1, GIN1, GINM1, GINS1, GINS2, GINS3, GINS4, GIP,
GIPC1, GIPC2, GIPR, GIT1, GIT2, GJA1, GJA3, GJA4, GJA5, GJA8, GJA9, GJB1, GJB2, GJB3, GJB4, GJB5, GJB6, GJB7, GJC1, GJC2, GJC3, GJD2, GJD4, GJE1, GK,
GK5, GKAP1, GKN2, GLA, GLB1, GLB1L, GLB1L2, GLB1L3, GLCCI1, GLCE, GLDC, GLDN, GLE1, GLG1, GLI1, GLI2, GLI3, GLI4, GLIPR1, GLIPR1L1, GLIPR1L2, GLIPR2, GLIS1, GLIS2, GLIS3,
GLMN, GLMP, GLO1, GLOD4, GLOD5, GLP1R, GLP2R, GLRA1, GLRA3, GLRB, GLRX, GLRX2, GLRX3, GLRX5, GLS, GLS2, GLT1D1, GLT6D1, GLT8D1, GLT8D2, GLTP, GLTPD2, GLUD1, GLUD2, GLUL,
GLYAT, GLYATL1, GLYATL2, GLYATL3, GLYCTK, GLYR1, GM2A, GMCL1, GMDS, GMEB1, GMEB2, GMFB, GMFG, GMIP, GML, GMNC, GMNN, GMPPA, GMPPB, GMPR, GMPR2, GMPS, GNA11, GNA12, GNA13,
GNA14, GNA15, GNAI1, GNAI2, GNAI3, GNAL, GNAO1, GNAQ, GNAS, GNAT1, GNAT2, GNAT3, GNAZ, GNB1, GNB1L, GNB2, GNB4, GNB5, GNE, GNG10, GNG11, GNG12, GNG2, GNG3, GNG4,
GNG5, GNG7, GNGT1, GNGT2, GNL1, GNL2, GNL3, GNL3L, GNLY, GNMT, GNPAT, GNPDA1, GNPDA2, GNPNAT1, GNPTAB, GNPTG, GNRH1, GNRH2, GNRHR, GNS, GOLGA1, GOLGA2, GOLGA3, GOLGA4, GOLGA5,
GOLGA6L2, GOLGA6L6, GOLGA7, GOLGA7B, GOLGA8A, GOLGA8B, GOLGB1, GOLIM4, GOLM1, GOLM2, GOLPH3, GOLPH3L, GOLT1A, GOLT1B, GON4L, GON7, GOPC, GORAB, GORASP1, GORASP2, GOSR1, GOSR2, GOT1, GOT1L1, GOT2,
GP2, GP5, GP6, GP9, GPA33, GPAA1, GPALPP1, GPAM, GPANK1, GPAT2, GPAT3, GPAT4, GPATCH1, GPATCH11, GPATCH2, GPATCH2L, GPATCH3, GPATCH4, GPATCH8, GPBAR1, GPBP1, GPBP1L1, GPC1, GPC2, GPC3,
GPC4, GPC5, GPC6, GPCPD1, GPD1, GPD1L, GPD2, GPER1, GPHA2, GPHB5, GPHN, GPHRA, GPHRB, GPI, GPKOW, GPLD1, GPM6A, GPM6B, GPN1, GPN2, GPN3, GPNMB, GPR101, GPR107, GPR108,
GPR119, GPR132, GPR135, GPR137, GPR137B, GPR137C, GPR139, GPR141, GPR143, GPR146, GPR148, GPR149, GPR15, GPR150, GPR155, GPR156, GPR157, GPR158, GPR15LG, GPR160, GPR161, GPR162, GPR17, GPR171, GPR174,
GPR176, GPR18, GPR180, GPR183, GPR19, GPR20, GPR21, GPR22, GPR26, GPR3, GPR32, GPR33, GPR34, GPR35, GPR37, GPR37L1, GPR39, GPR45, GPR52, GPR55, GPR6, GPR61, GPR63, GPR65, GPR75,
GPR78, GPR83, GPR85, GPR87, GPRASP3, GPRC5A, GPRC5B, GPRC5C, GPRC5D, GPRC6A, GPRIN1, GPRIN2, GPRIN3, GPS1, GPS2, GPSM1, GPSM2, GPSM3, GPT, GPT2, GPX1, GPX2, GPX3, GPX4, GPX5,
GPX7, GPX8, GRAMD1A, GRAMD1B, GRAMD1C, GRAMD2A, GRAMD2B, GRAMD4, GRAP2, GRB10, GRB14, GRB2, GRB7, GREB1, GREB1L, GREM2, GRHL1, GRHL2, GRHL3, GRHPR, GRIA1, GRIA2, GRIA3, GRIA4, GRID1,
GRID2, GRID2IP, GRIFIN, GRIK1, GRIK2, GRIK3, GRIK4, GRIK5, GRIN1, GRIN2A, GRIN2B, GRIN2C, GRIN2D, GRIN3A, GRIN3B, GRINA, GRIP1, GRIP2, GRIPAP1, GRK1, GRK2, GRK3, GRK4, GRK5, GRK6,
GRK7, GRM1, GRM2, GRM3, GRM4, GRM5, GRM7, GRM8, GRN, GRP, GRPEL1, GRPEL2, GRPR, GRSF1, GRTP1, GRWD1, GRXCR1, GRXCR2, GSAP, GSC, GSDMA, GSDMB, GSDMC, GSDMD, GSDME,
GSE1, GSG1, GSG1L, GSK3A, GSK3B, GSKIP, GSN, GSPT1, GSPT2, GSR, GSS, GSTA1, GSTA2, GSTA3, GSTA4, GSTA5, GSTCD, GSTK1, GSTM2, GSTM3, GSTM4, GSTO1, GSTO2, GSTP1, GSTZ1,
GSX1, GSX2, GTF2A1, GTF2A2, GTF2B, GTF2E1, GTF2E2, GTF2F1, GTF2F2, GTF2H1, GTF2H2C, GTF2H3, GTF2H4, GTF2H5, GTF2I, GTF2IRD1, GTF2IRD2, GTF2IRD2B, GTF3A, GTF3C1, GTF3C2, GTF3C3, GTF3C4, GTF3C5, GTF3C6,
GTPBP1, GTPBP10, GTPBP2, GTPBP3, GTPBP4, GTPBP6, GTPBP8, GTSE1, GTSF1, GTSF1L, GUCA1A, GUCA1B, GUCA2A, GUCA2B, GUCD1, GUCY1A1, GUCY1A2, GUCY1B1, GUCY2C, GUCY2F, GUF1, GUK1, GULP1, GUSB, GVQW3,
GXYLT1, GXYLT2, GYG1, GYG2, GYPA, GYPC, GYS1, GYS2, GZF1, GZMB, GZMK, H1-0, H1-1, H1-10, H1-2, H1-3, H1-4, H1-5, H1-7, H1-8, H2AC1, H2AC11, H2AC12, H2AC14, H2AC18,
H2AC20, H2AC21, H2AC25, H2AC4, H2AC6, H2AC7, H2AJ, H2AP, H2AX, H2AZ1, H2AZ2, H2BC1, H2BC11, H2BC12, H2BC13, H2BC14, H2BC15, H2BC17, H2BC18, H2BC21, H2BC26, H2BC3, H2BC4, H2BC5, H2BC9,
H2BW1, H3-3A, H3-5, H3-7, H3C1, H3C15, H4C1, H4C7, H6PD, HAAO, HABP2, HABP4, HACD1, HACD2, HACD3, HACD4, HACE1, HACL1, HACL2, HADH, HADHA, HADHB, HAGH, HAGHL, HAL,
HAMP, HAND1, HAND2, HAO1, HAO2, HAP1, HAPLN1, HAPLN2, HAPLN3, HAPSTR1, HARBI1, HARS1, HARS2, HAS1, HAS2, HAS3, HASPIN, HAT1, HAUS1, HAUS2, HAUS3, HAUS4, HAUS5, HAUS6, HAUS7,
HAUS8, HAVCR1, HAVCR2, HAX1, HBA1, HBB, HBE1, HBEGF, HBP1, HBQ1, HBS1L, HCAR1, HCAR2, HCAR3, HCCS, HCFC1, HCFC1R1, HCFC2, HCK, HCN1, HCN2, HCN3, HCN4, HCRTR2, HCST,
HDAC1, HDAC10, HDAC11, HDAC2, HDAC3, HDAC4, HDAC5, HDAC6, HDAC7, HDAC8, HDAC9, HDC, HDDC2, HDDC3, HDGF, HDGFL1, HDGFL2, HDGFL3, HDHD2, HDHD3, HDHD5, HDIP1, HDLBP, HDX, HEATR1,
HEATR3, HEATR4, HEATR5A, HEATR5B, HEATR6, HEATR9, HEBP1, HEBP2, HECA, HECTD1, HECTD2, HECTD3, HECTD4, HECW1, HECW2, HEG1, HELB, HELLS, HELQ, HELT, HELZ, HELZ2, HEMGN, HEMK1, HEMK2,
HENMT1, HEPACAM, HEPACAM2, HEPH, HEPN1, HERC1, HERC2, HERC3, HERC4, HERC5, HERC6, HERPUD1, HERPUD2, HES1, HES2, HES4, HES5, HES6, HES7, HESX1, HEXA, HEXB, HEXD, HEXIM1, HEXIM2,
HEY1, HEY2, HEYL, HFE, HFM1, HGD, HGF, HGFAC, HGH1, HGS, HGSNAT, HHAT, HHATL, HHEX, HHIP, HHIPL2, HHLA1, HHLA2, HIBADH, HIBCH, HIC1, HIC2, HID1, HIF1A, HIF1AN,
HIF3A, HIGD1A, HIGD1C, HIGD2A, HIGD2B, HIKESHI, HILPDA, HINFP, HINT1, HINT2, HINT3, HIP1, HIP1R, HIPK1, HIPK2, HIPK3, HIRA, HIRIP3, HIVEP1, HIVEP2, HIVEP3, HJURP, HJV, HK1, HK2,
HK3, HKDC1, HLA-A, HLA-C, HLA-DMA, HLA-DMB, HLA-DOB, HLA-DPA1, HLA-DPB1, HLA-DQA1, HLA-DRA, HLA-F, HLCS, HLF, HLTF, HLX, HM13, HMBOX1, HMBS, HMCES, HMCN1, HMCN2, HMG20A, HMG20B, HMGA1,
HMGA2, HMGB1, HMGB2, HMGB3, HMGB4, HMGCL, HMGCLL1, HMGCR, HMGCS1, HMGCS2, HMGN1, HMGN2, HMGN3, HMGN4, HMGN5, HMGXB3, HMGXB4, HMHB1, HMMR, HMOX1, HMOX2, HMX1, HMX2, HMX3, HNF1A,
HNF1B, HNF4A, HNF4G, HNMT, HNRNPA0, HNRNPA1, HNRNPA1L2, HNRNPA1L3, HNRNPA2B1, HNRNPA3, HNRNPAB, HNRNPC, HNRNPD, HNRNPDL, HNRNPF, HNRNPH1, HNRNPH2, HNRNPH3, HNRNPK, HNRNPL, HNRNPLL, HNRNPM, HNRNPR, HNRNPU, HNRNPUL1,
HNRNPUL2, HNRNPUL2-BSCL2, HOATZ, HOGA1, HOMER1, HOMER2, HOMER3, HOMEZ, HOOK1, HOOK2, HOOK3, HOPX, HORMAD1, HOXA1, HOXA10, HOXA11, HOXA13, HOXA2, HOXA3, HOXA4, HOXA5, HOXA6, HOXA7, HOXA9, HOXB1,
HOXB13, HOXB2, HOXB3, HOXB5, HOXB6, HOXB7, HOXB8, HOXC10, HOXC11, HOXC12, HOXC13, HOXC4, HOXC5, HOXC6, HOXC8, HOXC9, HOXD1, HOXD10, HOXD11, HOXD12, HOXD3, HOXD8, HOXD9, HP, HP1BP3,
HPCA, HPCAL1, HPCAL4, HPD, HPDL, HPF1, HPGD, HPGDS, HPN, HPR, HPRT1, HPS1, HPS3, HPS4, HPS5, HPS6, HPSE, HPSE2, HPX, HR, HRAS, HRCT1, HRG, HRH1, HRH2,
HRH3, HRH4, HRK, HRNR, HROB, HS1BP3, HS2ST1, HS3ST1, HS3ST2, HS3ST3A1, HS3ST3B1, HS3ST4, HS3ST5, HS3ST6, HS6ST1, HS6ST2, HS6ST3, HSBP1, HSBP1L1, HSCB, HSD11B1, HSD11B1L, HSD11B2, HSD17B1, HSD17B10,
HSD17B11, HSD17B12, HSD17B13, HSD17B14, HSD17B2, HSD17B3, HSD17B4, HSD17B6, HSD17B7, HSD17B8, HSD3B1, HSD3B7, HSDL1, HSDL2, HSF1, HSF2, HSF2BP, HSF4, HSF5, HSH2D, HSP90AA1, HSP90AB1, HSP90B1, HSPA12A, HSPA13,
HSPA14, HSPA1A, HSPA1B, HSPA1L, HSPA2, HSPA4, HSPA4L, HSPA5, HSPA6, HSPA8, HSPA9, HSPB1, HSPB2, HSPB2-C11orf52, HSPB3, HSPB6, HSPB7, HSPB8, HSPB9, HSPBAP1, HSPBP1, HSPD1, HSPE1, HSPE1-MOB4, HSPG2,
HSPH1, HTATIP2, HTATSF1, HTD2, HTN1, HTR1A, HTR1B, HTR1D, HTR1E, HTR1F, HTR2A, HTR2B, HTR2C, HTR3A, HTR3B, HTR3C, HTR3E, HTR4, HTR5A, HTR7, HTRA1, HTRA2, HTRA3, HTRA4, HTT,
HUNK, HUS1, HUS1B, HUWE1, HVCN1, HYAL2, HYAL3, HYAL4, HYCC1, HYCC2, HYDIN, HYI, HYKK, HYLS1, HYOU1, HYPK, IAH1, IAPP, IARS1, IARS2, IBA57, IBSP, IBTK, ICA1, ICA1L,
ICAM1, ICAM2, ICAM3, ICAM4, ICAM5, ICE1, ICE2, ICMT, ICOS, ID1, ID2, ID3, ID4, IDE, IDH1, IDH2, IDH3A, IDH3B, IDH3G, IDI1, IDNK, IDO1, IDO2, IDS, IDUA,
IER2, IER3, IER3IP1, IER5, IER5L, IFFO1, IFFO2, IFI16, IFI27, IFI27L1, IFI27L2, IFI30, IFI35, IFI44, IFI44L, IFI6, IFIH1, IFIT1, IFIT2, IFIT3, IFIT5, IFITM1, IFITM10, IFITM2, IFITM3,
IFNA14, IFNA16, IFNA17, IFNA2, IFNA5, IFNA7, IFNA8, IFNAR1, IFNAR2, IFNB1, IFNE, IFNG, IFNGR1, IFNGR2, IFNK, IFNL2, IFNLR1, IFRD1, IFRD2, IFT122, IFT140, IFT172, IFT20, IFT22, IFT25,
IFT27, IFT38, IFT43, IFT46, IFT52, IFT54, IFT56, IFT57, IFT70A, IFT70B, IFT74, IFT80, IFT81, IFT88, IFTAP, IGBP1, IGDCC3, IGDCC4, IGF1, IGF1R, IGF2, IGF2BP1, IGF2BP2, IGF2BP3, IGF2R,
IGFALS, IGFBP1, IGFBP2, IGFBP3, IGFBP4, IGFBP5, IGFBP6, IGFBP7, IGFBPL1, IGFL1, IGFL2, IGFL3, IGFL4, IGFLR1, IGFN1, IGHA2, IGHD, IGHG4, IGHMBP2, IGHV1-2, IGHV1-24, IGHV1-3, IGHV3-11, IGHV3-21, IGHV3-23,
IGHV3-35, IGHV3-38, IGHV3-43, IGHV3-48, IGHV3-49, IGHV3-53, IGHV3-64D, IGHV3-66, IGHV3-7, IGHV3-74, IGHV4-28, IGHV4-30-2, IGHV4-34, IGHV7-81, IGIP, IGKJ1, IGKJ2, IGKJ3, IGKJ4, IGKJ5, IGKV1-5, IGKV1-6, IGKV2-30, IGKV2D-30, IGKV6D-41,
IGLC1, IGLC7, IGLJ1, IGLJ4, IGLJ6, IGLL1, IGLV1-47, IGLV1-51, IGLV11-55, IGLV2-14, IGLV2-8, IGLV3-10, IGLV3-12, IGLV3-16, IGLV3-21, IGLV3-22, IGLV3-25, IGLV3-32, IGLV3-9, IGLV4-69, IGLV5-37, IGLV6-57, IGLV7-43, IGLV7-46, IGLV8-61,
IGLV9-49, IGSF1, IGSF10, IGSF11, IGSF21, IGSF22, IGSF23, IGSF3, IGSF5, IGSF8, IGSF9, IGSF9B, IHH, IHO1, IK, IKBIP, IKBKB, IKBKE, IKBKG, IKZF1, IKZF2, IKZF3, IKZF4, IKZF5, IL10,
IL10RA, IL10RB, IL11RA, IL12A, IL12B, IL12RB2, IL13RA1, IL13RA2, IL15, IL15RA, IL16, IL17B, IL17C, IL17D, IL17F, IL17RA, IL17RB, IL17RC, IL17RD, IL17RE, IL17REL, IL18, IL18R1, IL18RAP, IL19,
IL1B, IL1R1, IL1R2, IL1RAP, IL1RAPL1, IL1RAPL2, IL1RN, IL2, IL20, IL20RA, IL20RB, IL21, IL21R, IL22, IL22RA1, IL22RA2, IL23A, IL23R, IL24, IL26, IL27, IL27RA, IL2RA, IL2RB, IL31RA,
IL32, IL33, IL33R, IL34, IL36A, IL36B, IL36R, IL36RN, IL37, IL38, IL3RA, IL40, IL4I1, IL4R, IL5, IL5RA, IL6, IL6R, IL6ST, IL7, IL7R, IL9, ILDR1, ILDR2, ILF2,
ILF3, ILK, ILKAP, ILRUN, IMMP1L, IMMP2L, IMMT, IMP3, IMP4, IMPA1, IMPA2, IMPACT, IMPDH1, IMPDH2, IMPG1, IMPG2, INA, INAFM1, INAFM2, INAVA, INCA1, INCENP, INF2, ING1, ING2,
ING3, ING4, ING5, INHA, INHBA, INHBB, INHBC, INHBE, INIP, INKA1, INKA2, INMT, INMT-MINDY4, INO80, INO80B, INO80B-WBP1, INO80C, INO80D, INO80E, INPP1, INPP4A, INPP4B, INPP5A, INPP5B, INPP5D,
INPP5E, INPP5F, INPP5J, INPP5K, INPPL1, INSC, INSIG1, INSIG2, INSL4, INSL5, INSL6, INSM2, INSR, INSRR, INSYN1, INSYN2A, INSYN2B, INTS1, INTS10, INTS11, INTS12, INTS13, INTS14, INTS15, INTS2,
INTS3, INTS4, INTS5, INTS6, INTS6L, INTS7, INTS8, INTS9, INTU, INVS, IP6K1, IP6K2, IP6K3, IPCEF1, IPMK, IPO11, IPO13, IPO4, IPO5, IPO7, IPO8, IPO9, IPPK, IQANK1, IQCB1,
IQCC, IQCE, IQCF3, IQCF6, IQCH, IQCJ, IQCK, IQCM, IQCN, IQGAP1, IQGAP2, IQGAP3, IQSEC1, IQSEC2, IQSEC3, IQUB, IRAG1, IRAG2, IRAK1, IRAK1BP1, IRAK2, IRAK3, IRAK4, IREB2, IRF1,
IRF2, IRF2BP1, IRF2BP2, IRF2BPL, IRF3, IRF4, IRF5, IRF6, IRF7, IRF8, IRF9, IRGC, IRGM, IRGQ, IRS1, IRS2, IRS4, IRX1, IRX2, IRX2-DT, IRX3, IRX4, IRX5, IRX6, ISCA1,
ISCA2, ISCU, ISG15, ISG20, ISG20L2, ISL1, ISL2, ISLR, ISLR2, ISM1, ISM2, ISOC1, ISOC2, IST1, ISX, ISY1, ISYNA1, ITCH, ITFG1, ITFG2, ITGA1, ITGA10, ITGA11, ITGA2, ITGA2B
